# taurine biosynthetic process

Organism: Sus scrofa
Source: Gene Ontology annotations
Aspect: biological process
Evidence codes: IBA biological aspect of ancestor; IEA electronic annotation; ISS sequence or structural similarity

The chemical reactions and pathways resulting in the formation of taurine (2-aminoethanesulfonic acid), a sulphur-containing amino acid derivative important in the metabolism of fats.

Genes annotated directly (5):
- CDO1 (cysteine dioxygenase type 1): involved in, IEA
- CSAD (cysteine sulfinic acid decarboxylase): involved in, IBA
- FMO3 (flavin containing dimethylaniline monoxygenase 3): involved in, IBA; IEA
- I3LIW4: involved in, IBA
- FMO1 (flavin containing dimethylaniline monoxygenase 1): involved in, IEA; ISS; IBA

Identifier: GO:0042412
Synonyms: taurine anabolism; taurine biosynthesis; taurine formation; taurine synthesis
Parent terms: is a taurine metabolic process; is a alkanesulfonate biosynthetic process
